Glycine max: curated Gene Ontology annotations
Source: UniProt-GOA
Evidence codes: EXP inferred from experiment; IDA direct assay; IEP expression pattern; IMP mutant phenotype; IPI physical interaction; ISS sequence or structural similarity; RCA reviewed computational analysis; TAS traceable author statement

ADP transport (biological process, GO:0015866)
- PNC1 (Peroxisomal adenine nucleotide carrier 1): involved in, IDA PMID:19073763

ATP transport (biological process, GO:0015867)
- PNC1: involved in, IDA PMID:19073763

carotene biosynthetic process (biological process, GO:0016120)
- PDS1 (15-cis-phytoene desaturase, chloroplastic/chromoplastic): involved in, ISS

cell wall polysaccharide catabolic process (biological process, GO:0044347)
- GBP (Glucan endo-1,3-beta-D-glucosidase): involved in, IDA PMID:16297387

cellular response to cold (biological process, GO:0070417)
- HOP1 (Hsp70-Hsp90 organizing protein 1): involved in, IEP PMID:12586877

cellular response to heat (biological process, GO:0034605)
- HOP1: involved in, IEP PMID:12586877

chaperone-mediated protein complex assembly (biological process, GO:0051131)
- HOP1: involved in, IDA PMID:12586877

defense response to fungus (biological process, GO:0050832)
- PR10 (Pathogenesis-related protein 10): involved in, IDA PMID:24737571

defense response to virus (biological process, GO:0051607)
- eIF4E1 (Eukaryotic translation initiation factor 4E-1): involved in, IMP PMID:31860775; involved in, ISS
- LOC100793288 (Eukaryotic translation initiation factor 4E-1): involved in, ISS

detection of symbiotic fungus (biological process, GO:0009603)
- GBP: involved in, IDA PMID:9023377

fatty acid beta-oxidation (biological process, GO:0006635)
- PNC1: involved in, ISS PMID:19073762

fatty acid oxidation (biological process, GO:0019395)
- LOX1.1 (Seed linoleate 13S-lipoxygenase-1): involved in, IDA PMID:16157595

flavone biosynthetic process (biological process, GO:0051553)
- CYP93B16 (Cytochrome P450 93B16): involved in, IDA PMID:20132953

glycerol transmembrane transport (biological process, GO:0015793)
- Q39882 (Nodulin-26): involved in, RCA PMID:11244102

isoflavonoid biosynthetic process (biological process, GO:0009717)
- IFS2 (2-hydroxyisoflavanone synthase): involved in, IDA PMID:10375412
- HIDH (2-hydroxyisoflavanone dehydratase): involved in, IDA PMID:15734910

isoflavonoid metabolic process (biological process, GO:0046287)
- HIDH: involved in, IDA PMID:15734910

lipid metabolic process (biological process, GO:0006629)
- DGAT3-2 (Diacylglycerol O-acyltransferase 3-2): involved in, IMP PMID:35693158
- DGAT3-1 (Diacylglycerol O-acyltransferase 3-1): involved in, ISS

luteolin biosynthetic process (biological process, GO:0033511)
- CYP93B16: involved in, IDA PMID:20132953

negative regulation of DNA-templated transcription (biological process, GO:0045892)
- SIR (Sulfite reductase [ferredoxin], chloroplastic): involved in, ISS

nicotinate metabolic process (biological process, GO:1901847)
- NANMT1 (Nicotinate N-methyltransferase 1): involved in, IDA PMID:28533213

nodulation (biological process, GO:0009877)
- LB3 (Leghemoglobin 3): involved in, IDA PMID:32297921
- LB4 (Leghemoglobin 4): involved in, IDA PMID:32297921
- LB2 (Leghemoglobin 2): involved in, IDA PMID:32297921
- LB1 (Leghemoglobin 1): involved in, IDA PMID:32297921

phosphate ion transport (biological process, GO:0006817)
- O80412 (Mitochondrial phosphate transporter): involved in, IDA PMID:10437831

photoperiodism, flowering (biological process, GO:0048573)
- HAL3B (Phosphopantothenoylcysteine decarboxylase HAL3b): involved in, IEP
- HAL3A (Phosphopantothenoylcysteine decarboxylase HAL3a): involved in, IEP

plastid chromosome packaging (biological process, GO:1900160)
- SIR: involved in, IDA PMID:12081370

positive regulation of DNA-templated transcription (biological process, GO:0045893)
- ERD15 (Protein EARLY RESPONSIVE TO DEHYDRATION 15): involved in, IDA PMID:21482825

positive regulation of response to salt stress (biological process, GO:1901002)
- HAL3B: involved in, IMP
- HAL3A: involved in, IMP
- CYP2 (Peptidyl-prolyl cis-trans isomerase 2): acts upstream of or within positive effect, IMP

protein homotetramerization (biological process, GO:0051289)
- PDS1: involved in, ISS

protein stabilization (biological process, GO:0050821)
- SLE2 (Protein SLE2): involved in, IDA PMID:21909508

protein-phycocyanobilin linkage (biological process, GO:0017009)
- PHYA2 (Phytochrome A-2): involved in, IDA PMID:32366982
- GLYMA_15G140000 (Phytochrome B-2): involved in, IDA PMID:32366982

response to abscisic acid (biological process, GO:0009737)
- HAL3B: involved in, IEP
- ITPK2 (Inositol-tetrakisphosphate 1-kinase 2): involved in, IEP PMID:29289899
- HAL3A: involved in, IEP
- WRKY20 (WRKY domain-containing protein): involved in, IMP PMID:23606412
- CYP2: involved in, IEP
- HSP26-A (Probable glutathione S-transferase): involved in, TAS PMID:11080288

response to auxin (biological process, GO:0009733)
- HSP26-A: involved in, TAS PMID:11080288

response to cobalt ion (biological process, GO:0032025)
- LB3: involved in, IEP PMID:18838253
- LB4: involved in, IEP PMID:18838253
- LB2: involved in, IEP PMID:18838253
- LB1: involved in, IEP PMID:18838253

response to cold (biological process, GO:0009409)
- HAL3B: involved in, IEP
- HAL3A: involved in, IEP

response to cytokinin (biological process, GO:0009735)
- HSP26-A: involved in, TAS PMID:11080288

response to endoplasmic reticulum stress (biological process, GO:0034976)
- NRP-A (DCD domain-containing protein NRP-A): involved in, IMP PMID:18490446
- NRP-B (DCD domain-containing protein NRP-B): involved in, IMP PMID:18490446

response to flooding (biological process, GO:0009413)
- HB2 (Anaerobic nitrite reductase Hb2): involved in, IEP PMID:34737003; involved in, IDA PMID:34737003
- HB1 (Anaerobic nitrite reductase Hb1): involved in, IEP PMID:34737003; involved in, IDA PMID:34737003
- LB5 (Leghemoglobin 5): involved in, IEP PMID:34737003; involved in, IDA PMID:34737003

response to gibberellin (biological process, GO:0009739)
- HSP26-A: involved in, TAS PMID:11080288

response to heat (biological process, GO:0009408)
- HOP1: involved in, IDA PMID:7766904
- HSP26-A: involved in, TAS PMID:11080288

response to hydrogen sulfide (biological process, GO:1904880)
- LB3: involved in, IEP PMID:31204904

response to lithium ion (biological process, GO:0010226)
- HAL3B: involved in, IEP; acts upstream of or within positive effect, IMP
- HAL3A: involved in, IEP; acts upstream of or within positive effect, IMP

response to mannitol (biological process, GO:0010555)
- CYP2: involved in, IEP

response to metal ion (biological process, GO:0010038)
- HSP26-A: involved in, TAS PMID:11080288

response to nitrogen compound (biological process, GO:1901698)
- LB3: involved in, IEP PMID:32297921
- LB4: involved in, IEP PMID:32297921
- LB2: involved in, IEP PMID:32297921
- LB1: involved in, IEP PMID:32297921

response to salt (biological process, GO:1902074)
- HAL3B: involved in, IEP
- HAL3A: involved in, IEP
- CYP2: involved in, IEP

response to salt stress (biological process, GO:0009651)
- ITPK2: involved in, IEP PMID:29289899; acts upstream of positive effect, IDA PMID:29289899

response to sorbitol (biological process, GO:0072708)
- HAL3B: involved in, IEP; acts upstream of or within positive effect, IMP
- HAL3A: involved in, IEP; acts upstream of or within positive effect, IMP

response to unfolded protein (biological process, GO:0006986)
- HOP1: involved in, IDA PMID:7766904

response to virus (biological process, GO:0009615)
- eIF4E1: involved in, IEP PMID:31860775

response to water deprivation (biological process, GO:0009414)
- ITPK2: involved in, IEP PMID:29289899; acts upstream of positive effect, IDA PMID:29289899
- NRP-A: involved in, IMP PMID:18490446
- NRP-B: involved in, IMP PMID:18490446
- HB2: involved in, IEP PMID:34737003
- LB5: involved in, IEP PMID:34737003

response to wounding (biological process, GO:0009611)
- HOP1: involved in, IEP PMID:12586877

seedling development (biological process, GO:0090351)
- PNC1: involved in, ISS; involved in, ISS PMID:19073763

sulfide oxidation (biological process, GO:0019418)
- SIR: involved in, IDA PMID:12081370

translational initiation (biological process, GO:0006413)
- eIF4E1: involved in, ISS
- LOC100793288: involved in, ISS

triglyceride biosynthetic process (biological process, GO:0019432)
- DGAT3-2: involved in, IMP PMID:35693158
- DGAT3-1: involved in, ISS
- DGAT1B (Diacylglycerol O-acyltransferase 1B): involved in, IDA PMID:23322364
- DGAT1A (Diacylglycerol O-acyltransferase 1A): involved in, IDA PMID:23322364; involved in, IDA PMID:27345221
- DGAT2D (Diacylglycerol O-acyltransferase 2D): involved in, IDA PMID:27345221
- DGAT1C (Diacylglycerol O-acyltransferase 1C): involved in, ISS

urea catabolic process (biological process, GO:0043419)
- EU4 (Urease): involved in, IDA PMID:22382992

water transport (biological process, GO:0006833)
- Q39882: involved in, RCA PMID:11244102

Golgi apparatus (cellular component, GO:0005794)
- WRP1 (WRKY domain-containing protein): part of, IDA PMID:25805717

chloroplast (cellular component, GO:0009507)
- PDS1: located in, ISS

chloroplast nucleoid (cellular component, GO:0042644)
- SIR: located in, IDA PMID:12081370; located in, ISS

chloroplast stroma (cellular component, GO:0009570)
- SIR: located in, IDA PMID:12081370; located in, ISS

chromoplast (cellular component, GO:0009509)
- PDS1: located in, ISS

cytoplasm (cellular component, GO:0005737)
- DGAT3-2: located in, IDA PMID:35693158
- Cyp1 (Peptidyl-prolyl cis-trans isomerase 1): located in, ISS
- TAP2 (Probable acetyltransferase TAP2): located in, IDA PMID:30346270
- NRP-A: located in, IDA PMID:18490446
- NRP-B: located in, IDA PMID:18490446
- PMM (Phosphomannomutase): located in, ISS
- DGAT3-1: located in, ISS
- K7LH36 (HSF-type DNA-binding domain-containing protein): part of, IDA PMID:23522385
- TAP1 (Histone acetyltransferase TAP1): located in, IDA PMID:30346270
- HB2: located in, ISS
- HB1: located in, ISS
- GT4 (Glycosyltransferase): part of, IDA PMID:18310083
- eIF4E1: located in, IDA PMID:31860775
- LOC100793288: located in, ISS

endoplasmic reticulum (cellular component, GO:0005783)
- CG-4 (Beta-conglycinin beta subunit 2): located in, IDA PMID:15447650
- GY1 (Glycinin G1): located in, IDA PMID:29348620
- CG-1 (Beta-conglycinin alpha' subunit): located in, IDA PMID:15447650
- GY3 (Glycinin G3): located in, ISS
- GY5 (Glycinin G5): located in, IDA PMID:29348620
- AAH1 (Allantoate deiminase 1): located in, EXP PMID:18065556
- CG-2 (Beta-conglycinin alpha subunit 2): located in, IDA PMID:15447650
- CG-3 (Beta-conglycinin alpha subunit 1): located in, IDA PMID:15447650
- GY4 (Glycinin G4): located in, ISS
- AAH2 (Allantoate deiminase 2): located in, ISS
- GY2 (Glycinin G2): located in, ISS

endoplasmic reticulum membrane (cellular component, GO:0005789)
- SRC2 (Protein SRC2): located in, ISS
- DGAT1B: located in, ISS
- DGAT1A: located in, IDA PMID:27345221
- DGAT2D: located in, IDA PMID:27345221
- DGAT1C: located in, ISS

extracellular region (cellular component, GO:0005576)
- PAP (Purple acid phosphatase): located in, IDA PMID:10510276; located in, EXP PMID:16668896
- P93164 (Gamma-glutamyl hydrolase): located in, IDA PMID:8912628

glyoxysome (cellular component, GO:0009514)
- ICL1 (Isocitrate lyase 1): located in, ISS
- ICL2 (Isocitrate lyase 2): located in, ISS

intracellular membrane-bounded organelle (cellular component, GO:0043231)
- IFS2: located in, IDA PMID:10375412

lipid droplet (cellular component, GO:0005811)
- DGAT2D: located in, ISS

membrane (cellular component, GO:0016020)
- Q39882: located in, TAS PMID:11244102
- PDS1: located in, ISS

mitochondrial inner membrane (cellular component, GO:0005743)
- COX2 (Cytochrome c oxidase subunit 2): located in, ISS
- COX3 (Cytochrome c oxidase subunit 3): located in, ISS
- COX1 (Cytochrome c oxidase subunit 1): located in, ISS

mitochondrial membrane (cellular component, GO:0031966)
- O80412: located in, TAS PMID:10437831

mitochondrion (cellular component, GO:0005739)
- O81413 (Leghemoglobin reductase): part of, IDA PMID:11788775

nucleus (cellular component, GO:0005634)
- HSF-32 (HSF-type DNA-binding domain-containing protein): part of, IDA PMID:23522385
- LB3: located in, ISS
- P22177 (DNA sliding clamp PCNA): located in, ISS
- NAC6 (NAC domain-containing protein 6): located in, EXP PMID:19497355
- HAL3B: located in, IDA
- ERD15: located in, IDA PMID:21482825
- HAL3A: located in, IDA
- TAP2: located in, IDA PMID:30346270
- HSF (HSF-type DNA-binding domain-containing protein): part of, IDA PMID:23522385
- K7LH36: part of, IDA PMID:23522385
- TAP1: located in, IDA PMID:30346270
- LB4: located in, ISS
- HSF-26 (HSF-type DNA-binding domain-containing protein): part of, IDA PMID:23522385
- HB2: located in, ISS
- HB1: located in, ISS
- LB2: located in, ISS
- JAZ1 (Jasmonate ZIM domain-containing protein 1): located in, IDA PMID:24204266
- eIF4E1: located in, IDA PMID:31860775
- LB1: located in, ISS
- LB5: located in, ISS
- LOC100793288: located in, ISS
- CYP2: located in, IDA

peroxisomal matrix (cellular component, GO:0005782)
- CAT1 (Catalase-1/2): located in, ISS

peroxisome (cellular component, GO:0005777)
- PNC1: located in, IDA PMID:19073762

plant-type cell wall (cellular component, GO:0009505)
- GBP: located in, IDA PMID:14578352; located in, IDA PMID:11030428; located in, IDA PMID:9023377
- P93164: located in, IDA PMID:8912628

plasma membrane (cellular component, GO:0005886)
- SRC2: located in, ISS
- HAL3B: located in, IDA
- HAL3A: located in, IDA
- JAZ1: located in, IDA PMID:24204266
- CYP2: located in, IDA

plastid outer membrane (cellular component, GO:0009527)
- DGD1 (Digalactosyldiacylglycerol synthase 1, chloroplastic): located in, ISS
- DGD2 (Digalactosyldiacylglycerol synthase 2, chloroplastic): located in, ISS

proteasome core complex, alpha-subunit complex (cellular component, GO:0019773)
- PAE1 (Proteasome subunit alpha type-5): part of, ISS
- PAA1 (Proteasome subunit alpha type-6): part of, ISS

protein storage vacuole (cellular component, GO:0000326)
- CG-4: located in, IDA PMID:15447650
- GY1: located in, IDA PMID:29348620
- CG-1: located in, IDA PMID:15447650; located in, EXP PMID:12787246; located in, EXP PMID:16900322
- GY3: located in, ISS
- GY5: located in, IDA PMID:29348620
- CG-2: located in, IDA PMID:15447650
- CG-3: located in, IDA PMID:15447650
- GY4: located in, ISS
- GY2: located in, ISS

protein storage vacuole membrane (cellular component, GO:0032586)
- SRC2: located in, ISS

2'-hydroxyisoflavone reductase activity (molecular function, GO:0047526)
- IFR (Isoflavone reductase): enables, EXP PMID:28394400

2-hydroxyflavanone C-glucosyltransferase activity (molecular function, GO:0120514)
- UGT708D1 (UDP-glycosyltransferase 708D1): enables, EXP PMID:25979175

2-hydroxyisoflavanone dehydratase activity (molecular function, GO:0033987)
- HIDH: enables, IDA PMID:15734910

2-isopropylmalate synthase activity (molecular function, GO:0003852)
- GMN56 (Probable 2-isopropylmalate synthase): enables, ISS

2-oxoglutarate-dependent dioxygenase activity (molecular function, GO:0016706)
- 2ODDC23 (Homoarginine-6-hydroxylase 2-ODD-C23): enables, IDA PMID:38619227

4 iron, 4 sulfur cluster binding (molecular function, GO:0051539)
- FTRC (Ferredoxin-thioredoxin reductase catalytic chain, chloroplastic): enables, ISS

4-coumarate-CoA ligase activity (molecular function, GO:0016207)
- P31686 (4-coumarate--CoA ligase 1): enables, ISS
- P31687 (4-coumarate--CoA ligase 2): enables, ISS

ADP transmembrane transporter activity (molecular function, GO:0015217)
- PNC1: enables, IDA PMID:19073763

ATP hydrolysis activity (molecular function, GO:0016887)
- SAC3 (Actin-3): enables, ISS
- SAC1 (Actin-1): enables, ISS

ATP transmembrane transporter activity (molecular function, GO:0005347)
- PNC1: enables, IDA PMID:19073763

DNA binding (molecular function, GO:0003677)
- SIR: enables, IDA PMID:12081370; enables, IDA PMID:10350096; enables, ISS
- ERD15: enables, IDA PMID:21482825

FAD binding (molecular function, GO:0071949)
- INR1 (Inducible nitrate reductase [NADH] 1): enables, ISS
- PDS1: enables, ISS
- INR2 (Inducible nitrate reductase [NADH] 2): enables, ISS

Hsp90 protein binding (molecular function, GO:0051879)
- HOP1: enables, IDA PMID:12586877

NAD+-protein-aspartate ADP-ribosyltransferase activity (molecular function, GO:0140806)
- PARP3 (Protein ADP-ribosyltransferase PARP3): enables, ISS

NAD+-protein-glutamate ADP-ribosyltransferase activity (molecular function, GO:0140807)
- PARP3: enables, ISS

RNA binding (molecular function, GO:0003723)
- eIF4E1: enables, ISS
- LOC100793288: enables, ISS

RNA nuclease activity (molecular function, GO:0004540)
- PR10: enables, IDA PMID:24737571

UDP-glucosyltransferase activity (molecular function, GO:0035251)
- UGT708D1: enables, IDA PMID:25979175

acid phosphatase activity (molecular function, GO:0003993)
- PAP: enables, IDA PMID:10510276

acyl-lipid (n+3)-(Z)-desaturase (ferredoxin) activity (molecular function, GO:0102850)
- P48628 (Omega-6 fatty acid desaturase, chloroplastic): enables, ISS

allantoate deiminase activity (molecular function, GO:0047652)
- AAH1: enables, EXP PMID:18065556; enables, EXP PMID:23940254
- AAH2: enables, EXP PMID:23940254

antioxidant activity (molecular function, GO:0016209)
- Q2TUW1 (Abscisic stress ripening-like protein): enables, EXP PMID:23470734

arginase activity (molecular function, GO:0004053)
- AG1 (Arginase): enables, ISS

beta-amylase activity (molecular function, GO:0016161)
- BMY1 (Beta-amylase): enables, EXP PMID:15178253

carboxylesterase activity (molecular function, GO:0106435)
- HIDH: enables, IDA PMID:15734910

copper ion binding (molecular function, GO:0005507)
- Q2TUW1: enables, IPI with ChEBI:29036 PMID:23470734

cytochrome-c oxidase activity (molecular function, GO:0004129)
- COX2: enables, ISS
- COX3: enables, ISS
- COX1: enables, ISS

diacylglycerol O-acyltransferase activity (molecular function, GO:0004144)
- DGAT3-2: enables, IMP PMID:35693158
- DGAT3-1: enables, ISS
- DGAT1B: enables, IDA PMID:23322364
- DGAT1A: enables, IDA PMID:23322364; enables, IDA PMID:27345221
- DGAT2D: enables, IDA PMID:27345221
- DGAT1C: enables, ISS

digalactosyldiacylglycerol synthase activity (molecular function, GO:0046481)
- DGD1: enables, ISS
- DGD2: enables, ISS

dihydrolipoyl dehydrogenase (NADH) activity (molecular function, GO:0004148)
- O81413: enables, IDA PMID:11788775

disaccharide binding (molecular function, GO:0048030)
- GMPM1 (18 kDa seed maturation protein): enables, IDA PMID:20071374
- PM28 (Seed maturation protein PM28): enables, IDA PMID:20071374

electron transfer activity (molecular function, GO:0009055)
- FTRC: enables, ISS

ferredoxin-thioredoxin reductase activity (molecular function, GO:0103012)
- FTRC: enables, ISS

flavonol-3-O-glucoside L-rhamnosyltransferase activity (molecular function, GO:0047230)
- FG2 (UDP-glycosyltransferase 79A6): enables, IDA PMID:24072327

flavonol-3-O-glucoside glucosyltransferase activity (molecular function, GO:0033838)
- FG3 (UDP-glycosyltransferase 79B30): enables, IDA PMID:26002063

glucan endo-1,3-beta-D-glucosidase activity (molecular function, GO:0042973)
- GBP: enables, IDA PMID:16297387; enables, EXP PMID:14578352

glutathione transferase activity (molecular function, GO:0004364)
- HSP26-A: enables, TAS PMID:11080288

glutathione-disulfide reductase (NADPH) activity (molecular function, GO:0004362)
- GR (Glutathione reductase, chloroplastic): enables, ISS

histone H2A acetyltransferase activity (molecular function, GO:0043998)
- TAP1: enables, IDA PMID:30346270

histone H3 acetyltransferase activity (molecular function, GO:0010484)
- TAP1: enables, IDA PMID:30346270

histone acetyltransferase activity (molecular function, GO:0004402)
- TAP1: enables, EXP PMID:30346270

hydroxyisourate hydrolase activity (molecular function, GO:0033971)
- HIUH (Hydroxyisourate hydrolase): enables, EXP PMID:10567345

identical protein binding (molecular function, GO:0042802)
- O82560 (Glutamine synthetase cytosolic isozyme 2): enables, IPI with UniProtKB:O82560 PMID:25497014
- BG (Basic 7S globulin): enables, IPI with UniProtKB:P13917 PMID:21457461

inositol hexakisphosphate 5-kinase activity (molecular function, GO:0000832)
- ITPK2: enables, EXP PMID:35635723
- ITPK1 (Inositol-tetrakisphosphate 1-kinase 1): enables, EXP PMID:35635723

inositol-1,3,4-trisphosphate 5-kinase activity (molecular function, GO:0052726)
- ITPK3 (Inositol-tetrakisphosphate 1-kinase 3): enables, IDA PMID:18474240
- ITPK2: enables, IDA PMID:18474240
- ITPK4 (Inositol-tetrakisphosphate 1-kinase 4): enables, IDA PMID:18474240
- ITPK1: enables, IDA PMID:18474240

inositol-1,3,4-trisphosphate 6-kinase activity (molecular function, GO:0052725)
- ITPK3: enables, IDA PMID:18474240
- ITPK2: enables, IDA PMID:18474240
- ITPK4: enables, IDA PMID:18474240
- ITPK1: enables, IDA PMID:18474240

inositol-3,4,5,6-tetrakisphosphate 1-kinase activity (molecular function, GO:0047325)
- ITPK3: enables, IDA PMID:18474240
- ITPK2: enables, IDA PMID:18474240; enables, EXP PMID:35635723
- ITPK4: enables, IDA PMID:18474240
- ITPK1: enables, IDA PMID:18474240; enables, EXP PMID:35635723

inositol-3,4,6-trisphosphate 1-kinase activity (molecular function, GO:0052835)
- ITPK3: enables, IDA PMID:18474240
- ITPK2: enables, IDA PMID:18474240
- ITPK4: enables, IDA PMID:18474240
- ITPK1: enables, IDA PMID:18474240

iron ion binding (molecular function, GO:0005506)
- LOX1.1: enables, IDA PMID:18216254
- LOX1.4 (Seed linoleate 9S-lipoxygenase): enables, IDA PMID:17022084
- Q2TUW1: enables, IPI with ChEBI:29034 PMID:23470734

iron ion sequestering activity (molecular function, GO:0140315)
- Q2TUW1: enables, IPI with ChEBI:29034 PMID:23470734

isocitrate dehydrogenase (NADP+) activity (molecular function, GO:0004450)
- IDH1 (Isocitrate dehydrogenase [NADP]): enables, EXP PMID:8467073

isocitrate lyase activity (molecular function, GO:0004451)
- ICL1: enables, ISS
- ICL2: enables, ISS

isoflavone 7-O-glucosyltransferase activity (molecular function, GO:0050004)
- GmIF7GT1 (Isoflavone 7-O-glucosyltransferase 1): enables, IDA PMID:17565994

linoleate 13S-lipoxygenase activity (molecular function, GO:0016165)
- LOX1.1: enables, IDA PMID:16157595

linolenate 9R-lipoxygenase activity (molecular function, GO:0102299)
- LOX1.1: enables, IDA PMID:16157595

manganese ion binding (molecular function, GO:0030145)
- PAP: enables, IDA PMID:10510276

metal ion binding (molecular function, GO:0046872)
- PAP: enables, IDA PMID:10510276

methylcrotonoyl-CoA carboxylase activity (molecular function, GO:0004485)
- MCCA (Methylcrotonoyl-CoA carboxylase subunit alpha, mitochondrial): enables, IDA PMID:9847087

molybdenum ion binding (molecular function, GO:0030151)
- INR1: enables, ISS
- INR2: enables, ISS

nickel cation binding (molecular function, GO:0016151)
- Q2TUW1: enables, IPI with ChEBI:49786 PMID:23470734

nicotinate N-methyltransferase activity (molecular function, GO:0008938)
- NANMT1: enables, IDA PMID:28533213

oligosaccharide binding (molecular function, GO:0070492)
- GMPM1: enables, IDA PMID:20071374
- PM28: enables, IDA PMID:20071374

omega peptidase activity (molecular function, GO:0008242)
- P93164: enables, IDA PMID:8912628

oxidoreductase activity, acting on paired donors, with incorporation or reduction of molecular oxygen, NAD(P)H as one donor, and incorporation of one atom of oxygen (molecular function, GO:0016709)
- IFS2: enables, ISS

oxidoreductase activity, acting on paired donors, with oxidation of a pair of donors resulting in the reduction of molecular oxygen to two molecules of water (molecular function, GO:0016717)
- CYP93B16: enables, IDA PMID:20132953

peptidyl-prolyl cis-trans isomerase activity (molecular function, GO:0003755)
- CYP2: enables, ISS

phenylalanine ammonia-lyase activity (molecular function, GO:0045548)
- PAL1 (Phenylalanine ammonia-lyase 1): enables, ISS

phosphate transmembrane transporter activity (molecular function, GO:0005315)
- O80412: enables, IDA PMID:10437831

phosphatidylcholine binding (molecular function, GO:0031210)
- GMPM1: enables, IDA PMID:20071374
- PM28: enables, IDA PMID:20071374

phosphopantothenoylcysteine decarboxylase activity (molecular function, GO:0004633)
- HAL3B: enables, ISS
- HAL3A: enables, ISS

phytoene dehydrogenase activity (molecular function, GO:0016166)
- PDS1: enables, ISS

polysaccharide binding (molecular function, GO:0030247)
- P35694 (Xyloglucan endotransglucosylase/hydrolase 2): enables, ISS
- GBP: enables, IDA PMID:9023377
- XTH1 (Xyloglucan endotransglucosylase/hydrolase 1): enables, ISS

preprotein binding (molecular function, GO:0070678)
- HOP1: enables, ISS

protein binding (molecular function, GO:0005515)
- GY1: enables, IPI with UniProtKB:I1LEE5 PMID:29348620
- HAL3B: enables, IPI with UniProtKB:A0A0R0H9T5 (occurs in plasma membrane; occurs in nucleus)
- C6ZRY5 (Protein kinase domain-containing protein): enables, IPI with UniProtKB:P62199 PMID:21056039
- HAL3A: enables, IPI with UniProtKB:A0A0R0H9T5 (occurs in plasma membrane; occurs in nucleus)
- PHYA2: enables, IPI with UniProtKB:I1MGE5 PMID:32366982
- AOX1 (Ubiquinol oxidase 1, mitochondrial): enables, IPI with UniProtKB:F4KCL7 PMID:17981999; enables, IPI with UniProtKB:O64471 (occurs in mitochondrion) PMID:17981999; enables, IPI with UniProtKB:P82805 PMID:17981999
- Q7DM06 (Putative ATP synthase subunit): enables, IPI with UniProtKB:F4KCL7 PMID:17981999; enables, IPI with UniProtKB:O64471 PMID:17981999; enables, IPI with UniProtKB:P82805 PMID:17981999
- Q39821 (Dynamin-related protein 12A): enables, IPI with UniProtKB:Q9LR44 PMID:11283335
- LOC100803958 (EGF-like domain-containing protein): enables, IPI with UniProtKB:P04776 PMID:29348620
- TAP1: enables, IPI with UniProtKB:G4ZSG0 PMID:30346270
- GLYMA_15G140000: enables, IPI with UniProtKB:B4YB07 PMID:32366982
- JAZ1: enables, IPI with UniProtKB:Q6VE93 PMID:24204266
- eIF4E1: enables, IPI with UniProtKB:P21231-PRO_0000040444 PMID:31860775; enables, IPI with UniProtKB:P21231-PRO_0000040445 PMID:31860775; enables, IPI with UniProtKB:P21231-PRO_0000040446 PMID:31860775
- CYP2: enables, IPI with UniProtKB:C6TA59 (occurs in plasma membrane; occurs in nucleus); enables, IPI with UniProtKB:C6SZ50 (occurs in plasma membrane; occurs in nucleus)

protein folding chaperone (molecular function, GO:0044183)
- PM28: enables, EXP PMID:20071374

protein homodimerization activity (molecular function, GO:0042803)
- CPX (Oxygen-dependent coproporphyrinogen-III oxidase, chloroplastic): enables, ISS

pterocarpan synthase activity (molecular function, GO:0140859)
- PTS1 (Pterocarpan synthase 1): enables, EXP PMID:28394400

sulfite reductase (ferredoxin) activity (molecular function, GO:0050311)
- SIR: enables, ISS

trans-cinnamate 4-monooxygenase activity (molecular function, GO:0016710)
- CYP73A11 (Trans-cinnamate 4-monooxygenase): enables, ISS

translation initiation factor activity (molecular function, GO:0003743)
- eIF4E1: enables, ISS
- LOC100793288: enables, ISS

xyloglucan:xyloglucosyl transferase activity (molecular function, GO:0016762)
- P35694: enables, ISS
- XTH1: enables, ISS

zinc ion binding (molecular function, GO:0008270)
- Q2TUW1: enables, EXP (has input ChEBI:29105) PMID:23470734; enables, IPI with ChEBI:29105 PMID:23470734
